Relations of Homo sapiens PEA15 in MSigDB transcription factor motif sets, through Pathway Commons

PEA15 has its expression controlled by BACH2; GFI1; JUN; NFE2; RUNX2.